acetate conversion to acetyl-CoA
Homo sapiens, Biocyc, Enrichment Map gene sets

Identifier: PWY0-1313

Genes (3):
- ACSS2 (acyl-CoA synthetase short chain family member 2)
- ACSS3 (acyl-CoA synthetase short chain family member 3)
- ACSS1 (acyl-CoA synthetase short chain family member 1)
